Organism: Homo sapiens
Source: Enrichr library Jensen COMPARTMENTS
Set type: proteins located in a subcellular compartment
Resource: http://compartments.jensenlab.org/

Genes (78):
TCOF1, RRM2, POLE2, OLIG2, TFF3, MTHFR, SLC45A2, OSBPL2, DARS1, FOXP3, SOX10, ENPEP, SPI1, TERC, TCF20, MICA, DHX9, SFTPA2, POLI, GREM2, SRPX2, IL7R, NPPB, TECRL, SIX3,
NOC2L, FGD1, BCL2A1, ANOS1, PPARGC1B, RHBDF1, RPL14, CTTNBP2, SLC1A7, IL24, NKRF, NPTX2, PRNA, SMARCA1, DARS2, FKBP4, CRYZ, RPS7, RETN, BMP7, UTS2R, TFPI, NME1-NME2, RAD51, TTR,
YBX3, GLI3, SREBF2, CLCA1, EPRS1, NEGR1, PFKM, CLPP, SDHC, SLC1A5, WDTC1, PAPOLB, DSPP, PPP1R1B, SFTPA1, ADIPOQ, ASZ1, CLCA4, PLEKHO1, LEF1, ANTXR2, ACE, TWIST1, ALDH1A1, CLCA2,
RPS20, HNF1A, LRBA

Gene set: IHF-DNA complex
